limb hypertonia
Homo sapiens, Harmonizome dataset HPO Gene-Disease Associations

Link: http://compbio.charite.de/hpoweb/showterm?id=HP:0002509
Set type: phenotype
Association: gene-phenotype associations by mapping disease genes to disease phenotypes
Measurement: association by data aggregation

Genes (10):
TARS2, LBR, DDC, ATRX, ADCY5, SLC25A19, PCCA, KDM5C, GCH1, PCCB
